Organism: Danio rerio
Source: Alliance of Genome Resources disease annotations
Evidence codes: IEA electronic annotation

Associated genes (5):
- ebf1a (EBF transcription factor 1a): implicated via orthology, IEA based on kn (Dme)
- ebf1b (EBF transcription factor 1b): implicated via orthology, IEA based on kn (Dme)
- ebf2 (EBF transcription factor 2): implicated via orthology, IEA based on kn (Dme)
- ebf3a (EBF transcription factor 3a): implicated via orthology, IEA based on EBF3 (Hsa)
- ebf3b (EBF transcription factor 3b): implicated via orthology, IEA based on EBF3 (Hsa)

Disease: hypotonia, ataxia, and delayed development syndrome
A syndrome that is characterized by congenital hypotonia, delayed psychomotor development, variable intellectual disability with speech delay, variable dysmorphic facial features, and ataxia, often associated with cerebellar hypoplasia and that has material basis in heterozygous mutation in the EBF3 gene on chromosome 10q26.
Identifier: DOID:0081176
Synonyms: EBF3-RELATED CONDITION; EBF3-RELATED DISORDER; HADDS
Parent terms: is a autosomal dominant disease; is a syndrome; is a Ataxia; is a Muscle Hypotonia; is a Developmental Disabilities
